Organism: Mus musculus
Source: MSigDB 2026.2.Mm, Mammalian Phenotype Ontology

Members (11):
Lmx1b, Foxc2, Frem2, Mitf, Pax6, Slc24a5, Foxe3, Lgr4, Bmp4, Pxdn, Foxc1

Gene set: MP_IRIS_HYPOPLASIA
decrease in the number of normal cells in normal arrangement in the iris, typically resulting in decreased size
Exact source: MP:0006226
